HNRNPAB (heterogeneous nuclear ribonucleoprotein A/B)
Homo sapiens, RegNetwork

Targets (3):
- ACTB (actin beta)
- TP63 (tumor protein p63)
- YWHAG (tyrosine 3-monooxygenase/tryptophan 5-monooxygenase activation protein gamma)
